Organism: Homo sapiens
Source: GeneSigDB
Tissue: Colon
Study organism: Human
Platform: Custom cDNA Array
Source paper: PMID 11906190, Table1b-21

Genes (40):
ARL8A SLC27A3 FOXM1 AP2S1 ABI2 ALPI XRCC5 PTGFRN NPY1R SORD MAGEA4 ARHGEF9 CYP26A1 CORO1C MYH10 HNF1B ANAPC13 HMGN3 ISM1 SUMO3 CALML4 GYG2 TMEM151B BLCAP CAMK2B
CCND3 MAP4K1 FEZ2 CA1 PEX19 MYCN CD63 TFDP1 GJB2 MUC1 MARK1 UNG MAP3K7 CD69 PSAP

Signature: Colon_Iizaka02_47genes
TABLE 1b-2 List of Down-Regulated Genes by Sulindac in SW480 and SW948  but Not in SNU-C4 * Unknown genes contain genes such as ESTs and hypothetical proteins  whose function is unclear.
